# exocyst

Organism: Homo sapiens
Source: Gene Ontology annotations
Aspect: cellular component
Evidence codes: IBA biological aspect of ancestor; IC inferred by curator; IDA direct assay; IEA electronic annotation; ISS sequence or structural similarity; NAS non-traceable author statement

A vesicle tethering complex peripherally associated with the plasma membrane that determines where vesicles dock and fuse. At least eight complex components are conserved between yeast and mammals.

Genes annotated directly (17):
- WASHC1 (WASH complex subunit 1): colocalizes with, IDA PMID:24344185
- EXOC1 (exocyst complex component 1): part of, NAS PMID:11406615; NAS PMID:22420621; IEA; IBA
- EXOC7 (exocyst complex component 7): part of, IC PMID:16148947; NAS PMID:22420621; IEA; IBA
- MYRIP (myosin VIIA and Rab interacting protein): part of, IEA
- EXOC3L1 (exocyst complex component 3 like 1): part of, IEA; IBA; ISS PMID:18480549
- SH3BP1 (SH3 domain binding protein 1): colocalizes with, IDA PMID:21658605
- EXOC4 (exocyst complex component 4): part of, NAS PMID:22420621; IEA; IBA
- EXOC6 (exocyst complex component 6): part of, NAS PMID:22420621; IBA
- EXOC8 (exocyst complex component 8): part of, NAS PMID:22420621; IDA PMID:24056301; IEA; IBA
- EXOC3 (exocyst complex component 3): part of, NAS PMID:22420621; IEA; IBA
- EXOC5 (exocyst complex component 5): part of, NAS PMID:22420621; IBA
- EXOC3L2 (exocyst complex component 3 like 2): part of, IEA
- EXOC2 (exocyst complex component 2): part of, NAS PMID:22420621; IDA PMID:24056301; IEA; IBA
- RAB10 (RAB10, member RAS oncogene family): colocalizes with, ISS
- EXOC6B (exocyst complex component 6B): part of, NAS PMID:22420621; IBA
- EXOC3L4 (exocyst complex component 3 like 4): part of, IEA; IBA
- TNFAIP2 (TNF alpha induced protein 2): part of, IEA; IBA

Identifier: GO:0000145
Synonyms: exocyst complex; Sec6/8 complex
Parent terms: is a vesicle tethering complex; part of cell cortex
